# PCNA-related progressive neurodegenerative photosensitivity syndrome

Organism: Homo sapiens
Source: Orphanet rare diseases and associated genes

A rare developmental defect during embryogenesis caused by homozygous mutations in the PCNA gene and characterized by neurodegeneration, postnatal growth retardation, prelingual sensorineural hearing loss, premature aging, ocular and cutaneous telangiectasia, learning difficulties, photophobia, and photosensitivity with evidence of predisposition to sun-induced malignancy. Progressive neurologic deterioration leads to gait disturbances, muscle weakness, speech and swallowing difficulties and progressive cognitive decline.

Associated genes (1):
- PCNA (proliferating cell nuclear antigen): disease-causing germline mutation(s), PMID:24911150

Identifier: ORPHA:438134
Parent terms: is a Rare developmental defect with skin/mucosae involvement; is a Progeroid syndrome; is a Rare syndromic genetic deafness; is a Premature aging; is a Genetic neurodegenerative disease; is a Rare syndromic intellectual disability without multiple congenital anomalies/dysmorphic syndrome; is a Polymalformative genetic syndrome with increased risk of developing cancer; is a Genetic progeroid syndrome; is a Rare neurodegenerative disease
